GO term: cell killing
Species: Rattus norvegicus
Database: Gene Ontology annotations
Description: Any process in an organism that results in the killing of its own cells or those of another organism, including in some cases the death of the other organism. Killing here refers to the induction of death in one cell by another cell, not cell-autonomous death due to internal or other environmental conditions.
Identifier: GO:0001906
Parent terms: is a cellular process
Child terms with annotated genes: leukocyte mediated cytotoxicity (68); killing of cells of another organism (35); complement-dependent cytotoxicity (2)
Aspect: biological process
Evidence codes: IDA direct assay; ISO sequence orthology

Genes annotated directly (3):
- C9 (complement C9): involved in, ISO
- Atn1 (atrophin 1): acts upstream of or within, ISO
- Cyss (cystatin S): involved in, IDA PMID:7749605

Further genes annotated to more specific terms (89):
AABR07028902.1, Arg1, Arl8b, Bpifa1, C3, C5, C6, C7, C8a, C8b, C8g, Cd2, Cd226, Cebpg, Coro1a, Cst11, Ctsc, Ctsg, Ctsh, Cxcl1, Dao, Defb1, Defb19, Defb21, Defb28,
Defb30, Ebag9, Elane, Emp2, ENSRNOG00000066949, Fcgr1a, Fcgr2a, Fcgr2b, Fcgr3a, Gbp1, Gbp2, Gbp4, Gbp5, Gbp7, Gfus, Grb2, Gzmb, H60al, Hcst, Hprt1, Il18, Kctd9, Kif5b, Kir3dl1, Klre1,
Klrk1, Lce3e, LOC102553861, LOC120093164, LOC134481532, Lyst, Mill1, Mpo, Myd88, Ncf1, Nectin2, Nfkbiz, Nkg7, Nlrp6, Pcyox1l, Pglyrp4, Pik3cb, Pik3r1, Plekhm2, Prdx1, Prf1, Ptpn6, Pvr, Rab27a, Raet1l,
Raet1ll1, Rnf19b, RT1-CE16, Scnn1b, Snap23, Stx11, Stxbp2, Trem1, Trem3, Tusc2, Unc13d, Vamp7, Vamp8, Vav1
